blood vessel endothelial cell delamination
Homo sapiens, Gene Ontology annotations

The process of negative regulation of cell adhesion that results in blood vessel endothelial cells splitting off from an existing endothelial sheet.

Identifier: GO:0097497
Parent terms: is a delamination
Aspect: biological process
Evidence codes: IMP mutant phenotype

Genes annotated directly (1):
- TRPV4 (transient receptor potential cation channel subfamily V member 4): involved in, IMP (occurs in umbilical vein endothelium) PMID:23136043
